Anguilla mossambica: curated Gene Ontology annotations
Source: UniProt-GOA
Evidence codes: ISS sequence or structural similarity

mitochondrial inner membrane (cellular component, GO:0005743)
- mt-cyb (Cytochrome b): located in, ISS
